# Placenta disorder

Organism: Homo sapiens
Source: Enrichr library Rare Diseases GeneRIF ARCHS4 Predictions
Set type: genes associated with a disease
Resource: https://www.ncbi.nlm.nih.gov/gene/about-generif

Genes (200):
ABCD1, ACSL1, ACTN1, ADGRE2, ADORA2A, AMPD3, ANO6, AP5B1, AQP9, ARAP1, ARHGAP31, ARHGEF11, ARHGEF2, ATP13A3, B4GALT5, BCL3, C1QC, C3AR1, C5AR1, CASP5, CCR1, CCR5, CCRL2, CD14, CD163,
CD274, CD68, CD93, CEBPB, CHMP4B, CHPF2, CHST15, CLCF1, CREG1, CSF1R, CTSA, CTSB, CTSD, CTSL, CTSZ, CXCL16, CXCL3, CXCL8, DENND5A, DHX58, DRAM1, DSE, ECE1, EHD1, EHD4,
ELF4, ELL, EMILIN2, ENG, EPAS1, FAM20C, FCGRT, FLVCR2, FNDC3B, FOSL2, FTL, FURIN, G0S2, GAA, GK, GNAI2, GNS, GPR84, GRAMD1A, GRINA, GRN, H6PD, HCK, HELZ2, HEXB,
ICAM1, IER3, IFNGR2, IGF2R, IL13RA1, IL1B, IL1RN, IRAK2, ISY1-RAB43, ITGA5, ITGAX, LACTB, LAMP1, LHFPL2, LILRB2, LILRB3, LILRB4, LILRB5, LITAF, LRP1, LRP10, MAN2B1, MAP2K3, MAPKAPK2, METRNL,
MGAT1, MMP14, MMP19, MOB3C, MSC, MVP, MYH9, MYO9B, NAGLU, NAMPT, NCF2, NDST1, NECTIN2, NFKB2, NIBAN2, NID1, NINJ1, NPL, NUCB1, OGFR, OGFRL1, OSCAR, PALM2AKAP2, PDCD1LG2, PDGFB,
PECAM1, PFKFB3, PICALM, PIK3R5, PILRA, PIM3, PLAUR, PLEKHM2, PLEKHO2, PLXND1, PPARD, PPP1R18, PRKCD, PSAP, PTGS2, PTPN1, PXDC1, RAB35, RAB5C, RAB7B, RAPGEF1, RELB, RIPK1, RNF19B, RRAS,
RRBP1, RXRA, SBNO2, SDF4, SERPINB2, SIGLEC1, SIGLEC9, SIRPA, SLAMF7, SLC15A3, SLC16A3, SLC2A6, SLC43A2, SNX9, SOCS3, SOD2, SPHK1, SPSB1, SQOR, SRC, STAB1, STK40, STX11, TBC1D2B, TCIRG1,
TFE3, TGFBR2, TGOLN2, TICAM1, TLN1, TLR2, TLR4, TMBIM1, TMEM127, TNFAIP2, TNFRSF1A, TNFRSF1B, TNIP1, TNS3, TOM1, TRAF1, TRIM25, TRIP10, TSPAN4, TYMP, VASP, WDR1, ZC3H12A, ZDHHC5, ZYX
